Set: paraterete nucleus
Species: Mus musculus
Database: Enrichr library Allen Brain Atlas
Set type: genes expressed above or below the brain average in a brain structure
Resource: http://www.brain-map.org/

Up-regulated or higher (301):
A1bg, Abcb7, Abcc12, Abcg2, Accs, Adamtsl5, Adat2, Adcy6, Adrb2, Ahsg, Aldh1l2, Alpi, Amhr2, Ankrd49, Ano1, Arfip1, Arg1, Arhgap22, Arsk, Art4, Aspn, Atg7, Baiap2l1, Bcs1l, Bfar,
Bpifa2, Bpifb6, Btc, Btf3l4, Btn1a1, C10ORF10, C19ORF47, C3ar1, C6ORF211, Cabyr, CALML5, Card11, Casq1, Cbx5, Ccdc93, Ccl19, Ccn4, Ccnb1, Ccs, Cd320, Cd74, Cd8b1, Cdc14a, Cdcp1, Cdk20,
Cdkl4, Cdt1, Cfap68, Cftr, Chrna10, Chsy1, Clcf1, Cln3, Cmtm7, Cmtm8, Commd2, Commd8, Cp, Crabp2, Crip1, Scp2, Cwc15, Cwc25, Cyb5d2, Cyp1b1, Cyp2e1, Cyp8b1, D2hgdh, Dcxr, Dera,
Dhrs7c, Dnajc16, Dnajc24, Dnase1l3, Dusp19, Dusp29, Eaf2, Egfl7, Elf2, Eml6, Eng, Eno4, Enox2, Etfdh, Eya4, F13b, Fabp5, Fam89b, Fank1, Fbln1, Fbxl4, Fcrl5, Fezf1, Foxm1, Frg1,
Fzd6, G3bp1, Gabrp, Gba1, Gbp6, Gcgr, Gfi1, Gfra3, Gjd3, Gpc4, Gpn3, Gpr62, Gpx7, Grn, Gsta3, Gsx2, Guf1, Haus8, Hcrt, Hdc, Hoxb13, Hsd3b2, Iapp, Icam4, Ifrd2,
Igf2, Il10ra, Il13ra2, Il17rd, Il21, Insl5, Ints9, Iqce, Isl1, Isl2, Itgb6, Itih5, Itm2a, Itpripl1, Jarid2, Kctd19, KIAA0355, Kif17, Kif18a, Kif2c, Krt14, Lair1, Lamb2, Lap3, Lgals2,
Lman2l, Lmbr1l, Lmo1, LOC81691, Loxl3, Lrrc42, Luc7l, Magt1, Maoa, Marchf1, Marcksl1, Marveld2, Mcm4, Mgp, Mrm2, Mrps18c, Msrb2, Mthfd2, Muc13, Mylk, MZT2A, Nadsyn1, Nat1, Nbr1, Nek2,
Nek5, Ngfr, Nherf4, Nkg7, Nme3, Nphp1, Nudt1, Nup42, Oas1b, Or10v1, Or52l1, P2rx1, P2rx3, Pabpc4, Pabpc4l, Pafah2, Pan3, Pax3, Pcbd1, Pcdhb5, Pcsk1n, Pdcd11, Pdgfrb, Pdia2, Peli2,
Ggt1, Phospho2, Pik3c2a, Pitx2, Pkp1, Pla2g4a, Pmch, Pnpla2, Pole2, Polr2c, Pou2af1, Prmt6, Pygl, Rab8a, Rbbp6, Rbm17, Rbm44, Rbmx2, Rcbtb2, Rfx6, Rhebl1, Rhod, Rhog, Rhpn1, Rnase10,
Rnase4, Rpa3, Rpia, Rwdd2b, Sass6, Sds, Scara5, Sema4a, Sema4d, Wbp4, Sft2d2, Sh3tc2, Shd, Shisa4, Shq1, Skap1, Skic3, Slamf9, Slc15a1, Slc16a10, Slc24a1, Slc25a32, Slc28a2, Slc38a7, Slc39a2,
Slc61a1, Slc6a18, Slc6a6, Smad2, Smc2, Snapc5, Snx20, Sox17, Sp1, Spag11b, Spata6, Spon2, Sstr1, Stab1, Stc1, Syk, Syt15, Tap1, Tasp1, Tbx2, Tbx6, Tfb1m, Tgfb1, Tgfb1i1, Tgfbr1,
Thbd, Tlr8, Tlx1, Tmc6, Tmem100, Tmem125, Tmem168, Tmem219, Tmprss3, Tmub1, Tnfrsf17, Tnk1, Trim68, Tshr, Ugt3a1, Unc119, Use1, Vtn, Vwa1, Wdr46, Wif1, Xirp2, Zbtb11, Zc3h8, ZNF205,
ZNF627

Down-regulated or lower (300):
Adgrb1, Adnp, Adrm1, Agrp, Agtpbp1, Aktip, Ambp, Ankrd34a, Ankrd34c, Arhgef6, Aspm, Atg5, Atl3, Atp5mg, Atpsckmt, B3galt1, Bltp3b, BOD1L1, Brsk2, C16ORF59, C18ORF32, C2ORF72, C4ORF36, C6ORF222, Camk1d,
Caskin1, Ccdc27, Ccdc92, Ccnj, Cct3, Cct5, Cd207, Cd34, Cdc16, Cdkn2a, Cel, Cggbp1, Chst10, Cog3, Cog7, Col18a1, Col27a1, Col5a3, Commd7, Copa, Cox6a1, Crisp1, Cspp1, Cttn, CYP2C18,
D130043K22Rik, Dars1, Dcaf8, Dcps, Dctn3, Dlg5, Dnaja1, Drc7, Dscam, Dstyk, Dus4l, Dydc2, Dync1li2, Edn1, Eef1akmt2, Egr4, Eif1b, Eif2ak1, Eif2s2, Elavl1, Etfb, Exoc4, Ezh2, Fam91a1, Fbxl15,
Fbxl17, Fbxo42, Fcamr, fh, Fktn, Foxn2, Galnt14, Gas2l3, Gatad1, Gcc1, Gigyf1, Gon4l, Grb14, Greb1l, Grik4, Gspt1, Gtf2h5, Hdx, Hexd, Hmx3, Hnrnpf, Hnrnpr, Hoxa7, Hpgds, Hsd17b7,
Ift46, Ift88, Igf2r, Il17re, Il1rapl2, Ints11, Isx, Izumo1, Katna1, Katnb1, Kcnab1, Kcnk9, Kcp, Khsrp, KIAA1549L, Klf12, Klhl14, Krt12, Krt6b, Krt82, Ksr1, L3mbtl3, Laptm4b, Dld, Lin52,
LOC100129924, Lonp1, Lrrc59, Ly6g5c, Maea, Map2k2, Mfsd12, Mgat5, Mgat5b, Mgst3, Mill2, Mitf, Mob3a, Mrpl10, Mrpl40, Ms4a13, Mthfd1, Mthfs, Mtpap, Mtrf1l, Mylpf, Myo5c, Nalf1, Ncbp2, Ncln,
Ndrg4, Ndst2, Nlrp10, Nmnat2, Npvf, Nt5m, Ntaq1, Nudt6, Nudt7, Ogfod2, Onecut1, Opcml, OR11L1, Or51i2, Ostn, Otog, Pak1ip1, Pank4, Pcdhb6, Pcgf3, Pcnx2, Pde8a, Pdhx, Pdss1, Pex16,
Pgk1, Pgrmc2, Pik3c3, Pik3cb, Pkd1l2, Plac8l1, Plbd2, Plpbp, Pnliprp1, Polr2g, Prkdc, Prpsap1, Psma5, Psmb6, Psmc2, Psmd12, Ptgfrn, Pus7l, Pygo1, Rab10, Rad18, Rad23a, Rad50, Ralgapb, Rbfox2,
Rbm3, Rfxank, Rhobtb2, Rhot1, Rnf103, Rnf217, Rnf4, Rnf6, Rnf7, Rnft2, Rpgrip1, Rps2, Rrn3, Rrp15, Rtp1, Rufy1, Rwdd3, Sack1h, Sae1, Safb, Sbds, Scn8a, Sema3g, Septin10, Serac1,
Serbp1, She, Shmt2, Sin3a, Slc5a1, Slc6a8, Slc9a4, Slco2a1, SLCO6A1, Slitrk4, Smchd1, Smtnl2, Snph, Snx33, Spen, Spsb3, Srm, Steap2, Stk35, Stom, Sucla2, Synj2bp, Taf11, Tarm1, Tas2r146-ps1,
Tbk1, Tex22, Tll2, Tm4sf20, Tmem127, Tmem220, Tmem25, Tmem61, Tmem98, Tmod1, Tollip, Tor2a, Tpr, Trim23, Trim8, Trip11, Tspan5, Ttc19, Tubgcp3, Ube2c, Ube4b, Unc80, Urm1, Usp36, Veph1,
Vipr2, Vps25, Vps36, Vrk1, Wdfy4, Wdr12, Wdr33, Wdr7, Zcchc17, Zdhhc21, Zdhhc3, Zfc3h1, Zfp2, Zfp341, Zfp622, Zfp667, Zfp697, Zkscan1, Zmat4, ZNF180, ZNF23, ZNF280B, ZNF597, Zranb1, Zswim7
